Organism: Macaca mulatta
Source: Gene Ontology annotations
Aspect: biological process
Evidence codes: IBA biological aspect of ancestor; IEA electronic annotation

Genes annotated directly (3):
- A0A5F7ZSB2: involved in, IBA
- A0A5F7ZDX7: involved in, IBA
- LOC106992406: involved in, IBA

Genes annotated directly: involved in, IEA (4):
PRKCA, PRKCQ, ADGRG1, SYK

Further genes annotated to more specific terms (15):
- PDPN (podoplanin)
- CD9 (CD9 molecule)
- PRKG1 (protein kinase cGMP-dependent 1)
- EMILIN2 (elastin microfibril interfacer 2)
- SH2B3 (SH2B adaptor protein 3)
- ALOX12 (arachidonate 12-lipoxygenase, 12S type)
- MMRN1 (multimerin 1)
- SERPINE2 (serpin family E member 2)
- F11R (F11 receptor)
- ADAMTS18 (ADAM metallopeptidase with thrombospondin type 1 motif 18)
- CTSG (cathepsin G)
- TMX1 (thioredoxin related transmembrane protein 1)
- PRKCD (protein kinase C delta)
- C1QTNF1 (C1q and TNF related 1)
- MPIG6B

GO term: regulation of platelet aggregation
Any process that modulates the rate, frequency or extent of platelet aggregation. Platelet aggregation is the adhesion of one platelet to one or more other platelets via adhesion molecules.
Identifier: GO:0090330
Parent terms: is a regulation of platelet activation; is a regulation of homotypic cell-cell adhesion
Regulates: regulates platelet aggregation
Child terms with annotated genes: negative regulation of platelet aggregation (10); positive regulation of platelet aggregation (5)
